ELANE (Homo sapiens): relations recorded in curated interaction databases

ELANE interacts with ACE2 (IntAct/BioGRID) [PMID 33748632, 35792074]; ALB (BioGRID) [PMID 31536960]; ARK2C (BIND) [PMID 3640709]; CAMP (HPRD) [PMID 11389039]; CFP (IntAct) [PMID 24355864]; CSF3 (HPRD) [PMID 14587040]; CSF3R (HPRD) [PMID 14587040]; CXCL12 (HPRD) [PMID 12068293]; CXCR4 (HPRD) [PMID 12531874]; DCPS (BioGRID) [PMID 29478914]; ELN (HPRD) [PMID 10471600]; F2R (HPRD) [PMID 10978167]; F2RL1 (HPRD) [PMID 10978167]; F5 (HPRD) [PMID 9242537]; FKRP (BioGRID) [PMID 33961781]; GNG8 (BioGRID) [PMID 33961781]; GRN (HPRD) [PMID 12526812]; GZMB (IntAct) [PMID 9404514]; HSPB1 (BioGRID) [PMID 31536960]; IRAK2 (IntAct/BioGRID) [PMID 32707033]; ITGAM (HPRD) [PMID 15718918]; ITIH2 (BioGRID) [PMID 33961781]; KLK10 (BioGRID) [PMID 33961781]; KNG1 (BioGRID/HPRD) [PMID 12887060]; KPNA4 (IntAct) [PMID 22810585].
ELANE interacts with LPA (HPRD) [PMID 8864963]; LRP1 (BIND/HPRD) [PMID 15131125]; MIB2 (BioGRID) [PMID 33961781]; MPO (BioGRID) [PMID 31536960]; NOTCH2NLA (BioGRID/HPRD) [PMID 14673143]; OCRL (IntAct/BioGRID) [PMID 32203420]; RHBDD1 (BioGRID) [PMID 33961781]; SDC1 (HPRD) [PMID 9565572]; SERPINA1 (BIND/IntAct/BioGRID/HPRD) [PMID 10867014, 15131125, 16321984]; SERPINA3 (BioGRID/HPRD) [PMID 8718849]; SERPINB1 (BioGRID/HPRD) [PMID 10924364]; SERPINB13 (HPRD) [PMID 10512713]; SERPIND1 (HPRD) [PMID 2318847]; SERPINE1 (HPRD) [PMID 7521069]; SERPINF2 (BioGRID/HPRD) [PMID 2437112, 6980881]; SERPING1 (BioGRID/HPRD) [PMID 6980881]; SERPINI1 (BioGRID) [PMID 33961781]; SLPI (IntAct/HPRD) [PMID 10702419, 18421166]; SRPK1 (IntAct/BioGRID) [PMID 32707033]; TFPI (HPRD) [PMID 1558967]; TGFA (HPRD) [PMID 15245434]; THBS1 (BioGRID/HPRD) [PMID 8463250]; VCAM1 (HPRD) [PMID 11520773]; YARS1 (HPRD) [PMID 10102815].
ELANE is in a complex with SERPINA1 (CORUM) [PMID 15131125].